Transcription factor: Egr2 (early growth response 2)
Species: Mus musculus
Database: TFLink, small-scale evidence

Targets (20):
- Zbtb16 (zinc finger and BTB domain containing 16): chromatin immunoprecipitation assay, inferred by curator [GTRD, TRRUST]; PMID 27924024, 29087512, 23355739, 22306690; inferred by curator [TRRUST]; PMID 29087512, 23355739, 22306690
- Hoxa2 (homeobox A2): inferred by curator [TRED, TRRUST]; PMID 17202159, 29087512, 8625806
- Hoxb2 (homeobox B2): inferred by curator [TRED, TRRUST]; PMID 11336508, 17202159, 29087512
- Fas (Fas cell surface death receptor): chromatin immunoprecipitation assay, inferred by curator [GTRD, TRED]; PMID 27924024, 17202159
- Il2rb (interleukin 2 receptor, beta chain): chromatin immunoprecipitation assay, inferred by curator [GTRD, TRRUST]; PMID 29087512, 27924024, 22306690
- Nab2 (Ngfi-A binding protein 2): chromatin immunoprecipitation assay, inferred by curator [GTRD, TRRUST]; PMID 29087512, 27924024, 18096076, 10654606
- Hoxb1 (homeobox B1): inferred by curator [TRRUST]; PMID 29087512, 16675951
- Cacna1e (calcium channel, voltage-dependent, R type, alpha 1E subunit): inferred by curator [TRED]; PMID 17202159
- Ncmap (noncompact myelin associated protein): inferred by curator [TRRUST]; PMID 29087512, 18650334
- Cebpb (CCAAT/enhancer binding protein beta): inferred by curator [TRRUST]; PMID 18396140, 29087512
- Nab1 (Ngfi-A binding protein 1): chromatin immunoprecipitation assay, inferred by curator [GTRD, TRRUST]; PMID 29087512, 27924024, 18096076, 10654606
- Ddx20 (DEAD box helicase 20): chromatin immunoprecipitation assay, inferred by curator [GTRD, TRED]; PMID 27924024, 17202159
- Spint1 (serine protease inhibitor, Kunitz type 1): chromatin immunoprecipitation assay, inferred by curator [GTRD, TRED]; PMID 27924024, 17202159
- Fasl (Fas ligand): chromatin immunoprecipitation assay, inferred by curator [GTRD, TRED, TRRUST]; PMID 19651900, 17202159, 29087512, 27924024
- Mpz (myelin protein zero): inferred by curator [TRRUST]; PMID 17325040, 29087512
- Id2 (inhibitor of DNA binding 2): chromatin immunoprecipitation assay, inferred by curator [GTRD, TRRUST]; PMID 18456662, 29087512, 22842221, 27924024
- Id4 (inhibitor of DNA binding 4): inferred by curator [TRRUST]; PMID 18456662, 29087512
- Ctsl (cathepsin L): chromatin immunoprecipitation assay, inferred by curator [GTRD, TRED]; PMID 27924024, 17202159
- Cbl (Cbl proto-oncogene): inferred by curator [TRRUST]; PMID 18198176, 29087512
- Hoxa4 (homeobox A4): inferred by curator [TRED]; PMID 17202159
